Dioscorea polystachya: curated Gene Ontology annotations
Source: UniProt-GOA
Evidence codes: IC inferred by curator; IDA direct assay; ISS sequence or structural similarity

D-glucose binding (molecular function, GO:0005536)
- DB3L (Dioscorin DB3L): NOT enables, IDA PMID:15047697

L-ascorbic acid binding (molecular function, GO:0031418)
- DB3S (Dioscorin DB3S): enables, ISS

antioxidant activity (molecular function, GO:0016209)
- DB3S: enables, IDA PMID:11600050

carbonate dehydratase activity (molecular function, GO:0004089)
- DB3L: NOT enables, IDA PMID:15047697
- DB3S: enables, IDA PMID:10552514; NOT enables, IDA PMID:15047697

disaccharide binding (molecular function, GO:0048030)
- DB3L: enables, IDA PMID:15047697

maltose binding (molecular function, GO:1901982)
- DB3L: enables, IDA PMID:15047697

monodehydroascorbate reductase (NADH) activity (molecular function, GO:0016656)
- DB3S: enables, IDA

protein homodimerization activity (molecular function, GO:0042803)
- DB3L: enables, IDA PMID:15047697
- DB3S: enables, IDA PMID:15047697

serine-type endopeptidase inhibitor activity (molecular function, GO:0004867)
- DB3L: NOT enables, IDA PMID:15047697
- DB3S: enables, IDA PMID:10552514; NOT enables, IDA PMID:15047697

carbon utilization (biological process, GO:0015976)
- DB3S: involved in, IC PMID:10552514

cellular oxidant detoxification (biological process, GO:0098869)
- DB3S: involved in, IDA PMID:11600050

cellular response to carbon dioxide (biological process, GO:0071244)
- DB3S: involved in, IC PMID:10552514

positive regulation of gene expression (biological process, GO:0010628)
- DB3S: involved in, ISS

positive regulation of phagocytosis (biological process, GO:0050766)
- DB3S: involved in, ISS

response to oxygen radical (biological process, GO:0000305)
- DB3S: involved in, IC
